# REACTOME_DAP12_INTERACTIONS

Organism: Mus musculus
Source: MSigDB 2026.2.Mm, Reactome pathways

DAP12 interactions

Members (36):
B2m Btk Cd300e Cd300lb Clec5a Fyn Grap2 Grb2 Hras Klrc1 Klrc2 Klrc3 Klrd1 Klrk1 Kras Lat Lck Lcp2 Pik3ca Pik3cb Pik3r1 Pik3r2 Plcg1 Plcg2 Rac1
Shc1 Siglec15 Siglecg Sirpa Sos1 Syk Trem1 Trem2 Tyrobp Vav2 Vav3

Exact source: R-MMU-2172127
